Organism: Homo sapiens
Source: Probes & Drugs

Targets (5):
- FFP: biochemical pActivity 4.25
- EPHA4 (EPH receptor A4): biochemical pActivity 5.46
- MEN1 (menin 1): biochemical pActivity 5.0
- KMT2A (lysine methyltransferase 2A): biochemical pActivity 5.0
- ALDH1A1 (aldehyde dehydrogenase 1 family member A1): biochemical pActivity 4.95

Compound: PD226081
